Organism: Danio rerio
Source: Alliance of Genome Resources disease annotations
Evidence codes: IEA electronic annotation

Associated genes (1):
- cacna1eb (calcium voltage-gated channel subunit alpha1 Eb): implicated via orthology, IEA based on CACNA1E (Hsa)

Disease: developmental and epileptic encephalopathy 69
A developmental and epileptic encephalopathy characterized by early-onset refractory seizures, hypotonia, and profoundly impaired development that has material basis in heterozygous mutation in the CACNA1E gene on chromosome 1q25.3.
Identifier: DOID:0112205
Synonyms: CACNA1E-RELATED CONDITION; DEE69; early infantile epileptic encephalopathy 69; EIEE69
Parent terms: is a early infantile epileptic encephalopathy; is a autosomal dominant disease; is a developmental and epileptic encephalopathy
